hypertrophic cardiomyopathy 27
Xenopus laevis, Alliance of Genome Resources disease annotations

A familial hypertrophic cardiomyopathy characterized by biventricular involvement and atypical distribution of hypertrophy that has material basis in homozygous or compound heterozygous mutation in the ALPK3 gene on chromosome 15q25.3.

Identifier: DOID:0061102
Synonyms: CMH27; familial hypertrophic cardiomyopathy 27
Parent terms: is a autosomal recessive disease; is a familial hypertrophic cardiomyopathy
Evidence codes: IEA electronic annotation

Associated genes (2):
- alpk3.S (alpha kinase 3 S homeolog): implicated via orthology, IEA based on ALPK3 (Hsa)
- alpk3.L (alpha kinase 3 L homeolog): implicated via orthology, IEA based on ALPK3 (Hsa)
